Apoptosis drivers, FerrDb: gene and evidence
Organism: Homo sapiens
Each line gives the evidence, then the gene.

GOBP: positive regulation of apoptotic process [NR3C1 promotes Apoptosis; go] -> NR3C1
GOBP: positive regulation of apoptotic process [ECT2 promotes Apoptosis; go] -> ECT2
GOBP: positive regulation of apoptotic process [SKIL promotes Apoptosis; go] -> SKIL
GOBP: positive regulation of apoptotic process [RBM10 promotes Apoptosis; go] -> RBM10
GOBP: positive regulation of apoptotic process [ERCC3 promotes Apoptosis; go] -> ERCC3
GOBP: positive regulation of apoptotic process [TNFRSF1A promotes Apoptosis; go] -> TNFRSF1A
GOBP: positive regulation of apoptotic process [CAMK2A promotes Apoptosis; go] -> CAMK2A
GOBP: positive regulation of apoptotic process [RPS7 promotes Apoptosis; go] -> RPS7
GOBP: positive regulation of apoptotic process [TLE5 promotes Apoptosis; go] -> TLE5
GOBP: positive regulation of apoptotic process [FAP promotes Apoptosis; go] -> FAP
GOBP: positive regulation of apoptotic process [INHBB promotes Apoptosis; go] -> INHBB
GOBP: positive regulation of apoptotic process [STK3 promotes Apoptosis; go] -> STK3
GOBP: positive regulation of apoptotic process [PAK2 promotes Apoptosis; go] -> PAK2
GOBP: positive regulation of apoptotic process [FADD promotes Apoptosis; go] -> FADD
GOBP: positive regulation of apoptotic process [EIF2B5 promotes Apoptosis; go] -> EIF2B5
GOBP: positive regulation of apoptotic process [REST promotes Apoptosis; go] -> REST
GOBP: positive regulation of apoptotic process [SOX4 promotes Apoptosis; go] -> SOX4
GOBP: positive regulation of apoptotic process [CDC42 promotes Apoptosis; go] -> CDC42
GOBP: positive regulation of apoptotic process [MYBBP1A promotes Apoptosis; go] -> MYBBP1A
GOBP: positive regulation of apoptotic process [THBS1 promotes Apoptosis; go] -> THBS1
GOBP: positive regulation of apoptotic process [BMP4 promotes Apoptosis; go] -> BMP4
GOBP: positive regulation of apoptotic process [BMP2 promotes Apoptosis; go] -> BMP2
GOBP: positive regulation of apoptotic process [RASSF2 promotes Apoptosis; go] -> RASSF2
GOBP: positive regulation of apoptotic process [RET promotes Apoptosis; go] -> RET
GOBP: positive regulation of apoptotic process [LYN promotes Apoptosis; go] -> LYN
